Gene set: Dyspareunia (Female)
Species: Homo sapiens
Database: Harmonizome dataset DisGeNET Gene-Disease Associations
Link: https://www.disgenet.org/browser/0/1/0/C0013394
Set type: disease
Association: gene-disease associations curated from genetic association studies
Measurement: genetic association by data aggregation from genome-wide association and other genetic association studies

Genes (9):
CLTC, CYP19A1, ESR1, IL15, IL7, MUC16, PRL, SLC4A1, TRPV1
